Transcription factor: SP5 (Sp5 transcription factor)
Species: Homo sapiens
Database: ChEA3 tissue library, fibroblast
Content: genes co-expressed with the factor in samples of this tissue

Co-expressed genes (300):
HOXB1, RP11-92C4.4, OLIG3, EVX1, RP11-329A14.2, RP3-406A7.1, FGFR3, EEF1A1P27, CBLN1, GALP, AC104076.2, FOXA2, RP11-958J22.2, COL9A2, RASSF10, NKX1-2, EOMES, RP11-1036E20.7, RP11-543E8.2, RP11-395B20.2, IHH, RPRM, KRT8, RP11-40A7.2, ZIC3,
SLC2A3, RP11-347C18.1, CNTNAP2, NPM1P43, KEL, RP11-166J22.1, RAD23BP2, AXIN2, GLT1D1, B4GALNT3, ARHGEF16, CTSV, RP1-146I3.1, RP11-759L5.2, GATA4, KLHL14, RP11-109P14.8, CXCR4, SOX17, CLVS2, NODAL, PIK3R5, OTX2, GS1-590J6.2, TUBB2A,
SALL3, GATA3, DIO3, TRABD2B, TUBB2B, MMP15, SERPINH1P1, SLCO2A1, RPSAP23, RPLP0P11, RP11-429H5.1, PRTG, ALPK3, PRDM14, AMHR2, NOTUM, CCKBR, PPP1R1A, LHX1, VRTN, FBN3, CAMSAP3, SFRP5, LAMA1, NTS,
KRT16P1, COL18A1, DLK1, MACROH2A2, FAM184A, RP11-392C20.1, TNFRSF8, TBXT, NALF2, SPSB4, APOC1, CTD-2061E19.1, CLEC10A, HTR1E, RPSAP25, WNT8A, RP11-28P17.3, AC114755.4, ZFP57, ALPL, COL9A3, NKD1, COL4A6, RP11-549B18.3, RANP3,
LRRTM1, GJA1, LAPTM4B, EPCAM, COCH, FZD5, TBX22, RP11-389O22.4, ITLN2, KRT16P2, LRRC37A12P, NKAIN4, PLAAT5, MYO3A, RP4-803A2.1, VAT1L, FGF4, SHISAL2B, AP000593.5, PODXL, MYL7, RPS23P7, FOXJ1, RP11-30M20.1, APOE,
RP11-204K16.1, WNT10B, SORCS1, PLPPR3, LSR, ATP12A, NPM1P52, RAB15, BMP7, UNC93A, THAP12P4, TBL1Y, ENTREP2, ZIC2, SPTBN2, RNF44, RP11-536C10.11, SSBP3, CST1, CACHD1, CDC42BPG, ARHGAP40, RPS15AP25, FAM74A3, GRIK3,
SEMA3G, RP11-572M11.2, LA16C-60G3.7, CALCR, RPL29P24, HAS3, VDAC2P2, PTPN5, CBX2, VDAC1P10, FGFR4, EFNA2, VANGL2, HNRNPA3P15, SEMA6A, BCL9, GPC4, TMEM88, GDF3, CUX2, ARSL, NLRP2, BMI1P1, SEZ6L, MARCKSL1,
RCOR2, MEX3A, EIF4A1P6, IGLON5, SERPINB9, PTPN6, MYCN, LLGL2, STOX1, SLC25A29, GATA6, GATM, COBL, COL26A1, SALL4, ACTR3P3, GTF2IP4, AC108039.1, ILF3, KIF26A, RBM38, MARCHF11, NMRK2, HIC2, NASP,
LRRN1, HPGD, DRAXIN, CGNL1, TUBBP5, PPP1R3B, MTND4P24, NHSL3, CLDN6, RPSAP28, MNX1, RPL18P13, RCC2, TYRO3, VAMP8, SMARCD1, ARID3B, TEAD2, POLE, ZNF423, SLC16A9, HNRNPA1, CABS1, TMEFF1, CYP26C1,
SMO, TCF15, KIF12, PPM1H, AIF1L, TMEM121B, EDA, ROR2, ZNF48, GALNT17, FGFR2, TSPAN18, NXF2, UNG, ISYNA1, DACT2, EIF1P4, ASS1P6, IL17RD, CER1, HOXA1, PBX2, NANOGP2, APLNR, HNRNPM,
YBX2, GJA4, SLC7A5, CRABP1, RP11-641C17.1, VWF, NUDT4, GRB14, NMU, FOXI3, SALL1, TMC6, BPIFA1, DSC2, LIN28A, C2CD4C, MAGEB17, FGD6, LRATD2, TRIM24, AFDN, ADAMTS19, F11R, TCF3, GAL,
AMELY, PATZ1, MERTK, RNF43, ARHGAP4, SEMA3E, RGMA, VWFP1, CFC1B, IGSF3, SBK1, RP11-277E18.2, LOC102724560, SPINDOC, RP11-615I2.3, GLDC, RPLP1P11, TTLL4, RP11-307I14.2, CFAP95, COX5BP1, FREM1, TUBB8P6, CPSF1P1, IGDCC3
